hyalurononglucosaminidase activity
Caenorhabditis elegans, Gene Ontology annotations

Catalysis of the random hydrolysis of (1->4) linkages between N-acetyl-beta-D-glucosamine and D-glucuronate residues in hyaluronate.

Identifier: GO:0004415
Synonyms: hyaluronoglucosaminidase activity
Parent terms: is a hexosaminidase activity
Aspect: molecular function
Evidence codes: IEA electronic annotation

Genes annotated directly (1):
- chhy-1 (Chondroitin hydrolase): enables, IEA
